# overall

Organism: Homo sapiens
Source: Harmonizome dataset GeneRIF Biological Term Annotations
Set type: biological term
Association: gene-biological term associations from literature-supported statements describing functions of genes
Measurement: association by literature curation

Genes (1094):
TBC1D9, XRCC1, B2M, VPS4A, LMNA, IL17RC, VCAM1, CRIPTO, MUC4, VWF, ALCAM, GDNF, IL1A, WNT4, ERCC4, NOD2, AGT, RXFP1, HBA1, CYP2J2, CHD4, VEGFC, FOSL1, MTDH, BDH2,
ZAP70, UGT2B17, FOXA1, VIM, SPARCL1, SIRT1, ANG, CLC, COMT, CBX2, INA, LDHB, C1QBP, PDYN, MLH1, CFB, CYP7B1, KDR, NQO1, PSENEN, CEBPA, CUL4A, NPAS2, VSIG1, UCP3,
PTEN, GDF15, LEPR, CHRNA5, APOA1, CRHR2, CSMD2, MSLN, PRTFDC1, XRCC5, ELAPOR1, FBN2, SRY, TGFB1I1, EPO, CENPF, FIS1, ATP13A2, HMGB1, LIAS, GH1, CFLAR, CHRNA3, IL7, CD28,
SNAI2, TPMT, MSH6, IRS1, GNB3, HSD17B1, SPARC, NCR3, MAGED4B, IL10RA, SMG1, MME, PARN, DIABLO, HTR2C, SOX11, TNFRSF13C, YWHAZ, LCN2, MT-ND4, PDE10A, SERPINE1, TFF2, CXCL14, GJC1,
MIR200B, VHL, BCL6, GDF5, PRMT2, SAMSN1, PGP, IDH2, CD69, TLR2, SACK1B, CLU, NFE2L2, NOTCH1, MMP3, MMP9, CDH17, TLR4, IGF2, RAD51, SLC1A1, NTRK2, PRL, CNTNAP2, BCR,
CST3, PTK2, KLK3, CASP7, CHRNA4, PDLIM4, AKR1C1, PLA1A, ESRRA, COL1A2, NEIL1, PTBP2, PTGDS, PHOX2B, FABP7, IKBKG, LASP1, CCN2, SFTPD, GNRHR, TGFA, PARP1, SNCA, STXBP1, COPG1,
PHB1, UGT2B10, CASP10, KALRN, ASIC1, UGT2B15, RHOA, MIR205, CX3CR1, IL2RA, SPA17, XPO1, GHRL, GSTM1, ITGB1, AKAP12, ANGPT2, TNFSF13, CDKN1A, DKK4, FBXO5, HIPK2, KIF14, CCL2, MMP2,
BDKRB2, FOLH1, TBXA2R, CDA, PDCD6, HMGA2, C4B, MIR126, TOP2A, LIN28B, CASP8, TET2, CCR7, SERPINE2, CLPTM1L, RELA, ATL1, PCBP1, TERT, IL12A, FCGR3A, ENG, CLDN3, GAS6, AHSG,
OGT, LDHA, CXCL12, VPS4B, ESR2, IFIH1, MMP12, SCGB3A1, MIR96, POLH, CASP12, SMAD2, CDKN1B, MC3R, SULT1A1, CYP1A1, BRAF, TMEM260, PECAM1, AMACR, FGF21, IGFBP1, GALNT9, TIMP1, FSHR,
AURKA, MAML1, CDH13, BRMS1, EPHA4, DIO3, MIR15A, ASS1, BCL2, TRPC1, SNX1, HLA-DPB1, FTO, ROBO2, ITGA2, MST1R, ICAM1, BECN1, KLRK1, PMS2, CYP2E1, BRCA1, S100A1, KLK10, NABP2,
CAV2, IRF4, RAB9A, CCNG2, NEWENTRY, GAPDH, SOD2, TAGLN, KATNB1, MIR203A, TNNT2, MAPK1, SP1, NFKBIZ, RASSF1, RGS19, APOH, SPTBN1, TRPV5, ADIPOQ, CD200, CALB2, SHMT1, TNFSF10, ENO2,
NR0B1, CHD5, TFAP2A, DAPK1, HTT, ANO1, SPRED1, DPYD, MIR625, EXO1, FCRL2, CD3G, GC, IL1RN, NFKB1, MPO, BAP1, FOXC2, MKI67, TRPV3, MTA1, TNF, EIF4E, HLA-A, ATP2C1,
RETNLB, TAPBP, ERBB4, ABCG2, UCHL1, KMT2A, PIWIL1, CCR6, TK1, HLA-DRB1, KIR3DL1, PIK3CA, PLCE1, AQP4, PRKCD, CCND1, SOCS1, IGHD3-3, PER3, HTRA2, DCN, APOB, MET, UNG, ALK,
IFNAR1, CCL3, FAM3B, NAT2, CCNA2, RGS4, IDE, CYP3A4, CYP2D6, BACH1, HNF4A, RUNX3, KIF3B, RIGI, TEK, PBRM1, EPHB6, PRKDC, DNM1L, SLC2A1, SMAD4, CDK5R2, MIR20A, MGAT5, BTD,
MAP4K4, MEN1, ZYX, STAT3, PAPPA, PPARD, RB1, KDM1A, HSPD1, ELN, MEG3, FGFR1, CKM, NPPB, HOXB9, SCUBE3, CD4, VEGFA, PID1, CD34, IL6R, TPM2, FGFR2, EIF4EBP1, CSF3R,
KLF5, MXD3, MIR181B1, NUCB2, ITGA4, HSPB1, IL6, NCR3LG1, CEACAM5, FCER2, KRAS, S100A4, EHMT2, GSTT1, TBX21, FKBP5, CYTH2, CYP2B6, SALL4, LIF, ATP7B, MIR34A, PPARA, FLT3, DMD,
GBP1, CD274, POT1, U2AF1, SYP, FOXP1, CYP1A2, MIR21, MEFV, SIX1, TMPRSS4, CTLA4, DOCK8, TAS1R1, LCK, CDK14, MAML2, KL, OSBPL10, SRC, KISS1, LGALS3, YAP1, TP73, TARBP2,
TLR9, BBS7, FGF1, CD68, KHDRBS1, IL18, THY1, VDR, DKK3, CGA, IGF2R, RPGRIP1L, GJC2, CENPB, MIR182, MAPK3, MAVS, CHGB, LGALS1, SDHC, AZGP1, KMT5A, KEAP1, NELFA, POLD4,
NANOG, SMARCC1, IDO1, F2R, RBP4, CEACAM3, EGF, MIR375, GATA3, MID1, ATP1B2, NFAT5, ADH1B, C7, RS1, FGB, CETP, SLC29A3, MAPT, ITGB3, HYAL2, BIRC5, NR4A2, MAPK8, CHRM3,
GALNT1, DNMT3A, PLSCR1, XRCC6, TUBA1B, SNAI1, GRK2, MTRR, SNRPN, VPREB1, PARL, CDCP1, APAF1, LCT, CD24, MMP14, FGF2, HMMR, PRNP, BUB1B, RRM2, NUCLEOLIN, GPD2, PAPSS1, MTHFR,
TERC, ARID1A, MCL1, ERAP1, GAD1, CD1D, TNFRSF1A, PTGS2, USP14, SOX17, CASR, HTR2A, TNFRSF9, MMP8, CYP27B1, FGFR3, HDAC3, POSTN, TNFRSF10D, CHI3L1, BBC3, ERCC5, CYP19A1, TCF3, HDGF,
SH2B3, CD163, MIR450B, MSR1, FOXM1, SFN, SERPINF1, CTSB, AATF, SLC8A1, XIAP, FOLR1, PMP22, FUT8, IFNL3, EPAS1, NRG3, LTBP2, PPARG, CRKL, FCGRT, SDHA, MIR222, NR2E3, MIR429,
TNFRSF6B, CYP1B1, C2, NOTCH4, HOXC4, CCNB2, CYTH3, LEF1, HSP90AA1, DLC1, ACE, CSMD1, TLR3, NRP1, P2RX7, CDKN2B, F10, TPH1, VCP, ABCG8, ESR1, TNFSF15, KRT18, CREBBP, COL11A1,
MS4A1, PRKN, CSPG4, CHD1L, SCN1A, SCTR, EHF, SLC34A1, RARB, IRF1, FGG, MYH9, PEBP1, KIFC1, SNAP91, CIP2A, ARG2, H3-3A, EDC3, DIO2, SPTAN1, CMKLR1, MTR, CFH, PTK7,
SMARCA4, MIR335, PTHLH, TPH2, GLRA3, BDNF, MUC16, ATR, ATM, FTMT, SLC29A2, FBXW7, RND3, NBN, SERPINB5, LTA, GNAS, DTNBP1, APOE, DPP6, ERCC1, SF3B1, CAT, MTAP, CX3CL1,
PTCH1, SIPA1, FOXO3, SLC12A7, MTOR, MIR31, EGFR, CHAF1B, CCR2, FCGR2A, CHRNB4, CNR1, PLAT, KLF1, RHOH, GLRX3, CD47, VCAN, KLK13, PDE4D, ABCB1, TPM1, FABP3, GBA1, MAGEA4,
MPZ, FLOT1, TREM1, IL11, CACNA1A, IKZF1, EEF1A2, CDH1, OPRL1, BAD, TLR7, AKAP3, CD40, NCOR2, RPS14, NMNAT1, SMARCA5, CXCL16, XPC, HFE, INSL3, BMI1, TREML4, TRAP1, IFNL1,
NOS2, AR, MAGEC2, MMP13, MIR125A, F9, TP53, PGR, YBX1, MIR155, TTN, F5, TGFB1, DLGAP5, SOX9, AGER, IFNB1, LZTS1, CDX2, FOXQ1, B3GAT1, MIR424, KRT81, DSCAM, TWIST1,
MAPK14, CD74, IGF1, EDNRB, LMTK3, PCBP2, CD44, S100B, SSBP2, E2F2, EIF4A2, PTP4A2, GSTP1, ABCC1, ERBB3, SLC6A4, HNRNPA2B1, PBK, IL15, TNFRSF10A, VEGFB, LLGL1, GRIK2, PTPRJ, BTLA,
IL4, DUSP4, AXIN2, MACC1, SOD1, DLL1, FLNA, MYCN, ALDH2, ABCA1, WT1, DDB2, CRTC1, NAT1, TIMP2, XRCC4, PTGER1, DLG5, CYB5A, CA9, PTP4A3, DRD2, MIR27A, PGF, OGG1,
CKAP4, ASXL1, GPX2, HDAC2, GJB2, EWSR1, MAGEC1, MIR221, MSH2, UQCRB, HTRA1, SRCIN1, STAG2, GAB2, EGR1, NDUFS4, NEDD9, NTN1, CYP24A1, VPS28, CSH1, ERCC2, PDCD1, CAV1, CHFR,
CXCR4, MIRLET7G, PKD2, PCNA, CACNA1B, UBE2G2, AKT2, FMNL2, CDKN2A, CYP11B2, ERVW-1, BCAT2, INPP5E, SFTPB, ROCK1, CLDN1, AKT1, SYK, MIRLET7E, TULP3, PRDM1, SLC67A1, RACGAP1, GLTP, DRD3,
SHMT2, TFAP4, MMP21, ALB, APOBEC2, CENPA, HOXB4, SFRP1, MAPK7, WFDC2, C4A, HLA-B, GOLM1, ROCK2, PRDX1, ITGA5, SOD3, KLF17, MYD88, EPCAM, ALDH1A1, TP63, MMP1, SMAD3, SKI,
LEP, MSI2, CYP17A1, LTF, MRPL41, MMP7, APP, FUBP1, KCNQ1, TRPV1, S100A8, IKBKE, CAPNS1, MECOM, FAS, NME1, ACVR1B, CRYAB, UGT1A1, TARDBP, NR3C1, VPS35, FBLN5, SIRT3, PIN1,
TCF7L2, MGMT, ADORA2B, OPA1, CSK, MIR100, NFKBIA, OXTR, PTOV1, BAG1, KRT19, ANGPT1, PARK7, LAPTM4B, BCL2L12, SCRN1, DHX9, KIT, XRCC3, SCD, L1CAM, GADD45A, SHBG, COL4A3, ALOX15,
BMP6, SPINT1, TYMS, RECQL4, CERS6, BID, PBX2, PSEN1, CDK5, XAF1, SMO, GLO1, FAAH, ETS1, DDB1, DNPEP, TNFRSF17, FHL2, LTC4S, EML4, CPB2, PINK1, GJA1, IDH1, PAX8,
ADRB2, BSG, IGF1R, MIRLET7I, MPG, COL26A1, LRRK2, S100A9, LIN28A, EPHA7, HGF, ELANE, CD19, MAP2K2, SLC12A6, TYMP, NHEJ1, TDG, CENPH, CD276, HEXA, CHEK2, CD5, PCAT1, ACVR1,
AFP, MYOC, BAX, CDC25A, HCRT, IL1B, SLC29A1, IL12B, ANPEP, BCL2L2, KLF4, SPINT2, NELFB, CTHRC1, BTG1, NPM1, MAP2K1, MAP2K4, EZH2, SLC23A2, AGR2, CXCR2, MIR17, TNNI3, TFF3,
CRP, BMPR1A, AGTR1, HAVCR2, PDPN, MIR151A, F2, KLK15, XPO5, MUC1, GATA6, CFTR, CHL1, SLC22A1, ABL1, FOS, H2AX, PLAGL1, MDM2, PCDH10, NR3C2, KISS1R, IGFBP3, HS3ST2, MYC,
FGF23, BCAT1, INS, KCNH1, AXL, CDKL5, MATN1, APEX1, TTC8, EPHA2, SDHB, CCR5, EIF4G1, CCL5, APOBEC3G, LMO2, SPP1, S100A2, ABCB6, CXCL8, MIR93, ECM1, XPA, HSD11B2, HMOX1,
ADAM33, EZR, IL23A, PLAUR, CYB5R3, SEMA4D, BRCA2, GSK3B, REG1A, CCNE1, HIF1A, BMP7, SBF2, MBL2, CEACAM1, PPARGC1A, ALS2, KLK14, FLI1, PFN1, BCHE, PRR13, FARS2, NOS3, CXCR5,
TACR1, PLK1, CD151, TNFRSF14, AURKB, TNFSF13B, H3C3, DDX3X, FGA, TAP2, ATF2, DLK1, TNFRSF10C, JAK2, ABCF2, TENT5C, STOML2, HEXD, CTNNB1, ADH7, HOXD9, HDAC1, SMYD3, HLA-G, HJURP,
SLC23A1, NRL, MIR34B, BCL2L1, DKK1, CYP2C9, PDGFRA, EPHX1, NTNG1, MIR141, MYOM1, STAT1, THPO, EPHB4, THBS1, PAK1, ZRSR2, MIR210, IGH, HLA-E, HDAC8, IFNG, BMP1, L1RE1, PHLPP1,
DRD4, SPAST, CDK6, SKP2, FRZB, API5, PCK1, CHUK, MIR503, OLIG1, IL10, MC4R, NICOL1, FOXP3, PON1, COL1A1, ERBB2, PROM1, MIR200A
